# negative regulation of vascular permeability (GO:0043116)

Organism: Homo sapiens
Source: miEAA, GO Annotations indirect mature

microRNAs (219):
hsa-let-7d-3p, hsa-miR-1-3p, hsa-miR-100-5p, hsa-miR-103a-2-5p, hsa-miR-106a-3p, hsa-miR-1207-5p, hsa-miR-1224-5p, hsa-miR-1228-3p, hsa-miR-122b-5p, hsa-miR-1237-3p, hsa-miR-124-3p, hsa-miR-1261, hsa-miR-1265, hsa-miR-1267, hsa-miR-1271-5p, hsa-miR-1277-5p, hsa-miR-128-3p, hsa-miR-129-5p, hsa-miR-1303, hsa-miR-1304-5p, hsa-miR-130b-5p, hsa-miR-1324, hsa-miR-133a-5p, hsa-miR-138-5p, hsa-miR-140-3p,
hsa-miR-142-3p, hsa-miR-155-5p, hsa-miR-15a-5p, hsa-miR-15b-5p, hsa-miR-16-5p, hsa-miR-182-5p, hsa-miR-183-5p, hsa-miR-18a-3p, hsa-miR-18a-5p, hsa-miR-190a-3p, hsa-miR-190a-5p, hsa-miR-190b-5p, hsa-miR-1910-3p, hsa-miR-192-3p, hsa-miR-192-5p, hsa-miR-193a-3p, hsa-miR-193b-3p, hsa-miR-195-5p, hsa-miR-196a-3p, hsa-miR-200b-3p, hsa-miR-205-5p, hsa-miR-21-5p, hsa-miR-210-3p, hsa-miR-211-5p, hsa-miR-2115-3p,
hsa-miR-2116-5p, hsa-miR-216a-3p, hsa-miR-218-5p, hsa-miR-22-5p, hsa-miR-221-3p, hsa-miR-2278, hsa-miR-2682-5p, hsa-miR-26b-5p, hsa-miR-27a-5p, hsa-miR-27b-5p, hsa-miR-28-5p, hsa-miR-299-3p, hsa-miR-29b-2-5p, hsa-miR-30a-5p, hsa-miR-30b-5p, hsa-miR-30c-5p, hsa-miR-30d-5p, hsa-miR-30e-5p, hsa-miR-31-5p, hsa-miR-3120-5p, hsa-miR-3128, hsa-miR-3139, hsa-miR-3147, hsa-miR-3149, hsa-miR-3158-3p,
hsa-miR-3166, hsa-miR-3171, hsa-miR-3182, hsa-miR-3191-5p, hsa-miR-32-5p, hsa-miR-326, hsa-miR-328-3p, hsa-miR-330-3p, hsa-miR-330-5p, hsa-miR-331-5p, hsa-miR-335-5p, hsa-miR-34a-5p, hsa-miR-34b-5p, hsa-miR-34c-5p, hsa-miR-361-5p, hsa-miR-3613-3p, hsa-miR-3614-3p, hsa-miR-3619-3p, hsa-miR-367-5p, hsa-miR-3671, hsa-miR-3680-3p, hsa-miR-3681-3p, hsa-miR-3681-5p, hsa-miR-3688-5p, hsa-miR-374b-3p,
hsa-miR-376a-2-5p, hsa-miR-376a-5p, hsa-miR-376b-5p, hsa-miR-376c-5p, hsa-miR-377-3p, hsa-miR-3910, hsa-miR-3915, hsa-miR-3928-3p, hsa-miR-411-5p, hsa-miR-4265, hsa-miR-4266, hsa-miR-4280, hsa-miR-4296, hsa-miR-4299, hsa-miR-4322, hsa-miR-4328, hsa-miR-4423-3p, hsa-miR-4425, hsa-miR-449a, hsa-miR-449b-5p, hsa-miR-449c-5p, hsa-miR-450a-1-3p, hsa-miR-4652-3p, hsa-miR-4666b, hsa-miR-4672,
hsa-miR-4677-5p, hsa-miR-4684-3p, hsa-miR-4689, hsa-miR-4690-3p, hsa-miR-4720-5p, hsa-miR-4728-3p, hsa-miR-4729, hsa-miR-4736, hsa-miR-4743-3p, hsa-miR-4747-5p, hsa-miR-4753-3p, hsa-miR-4763-3p, hsa-miR-4766-3p, hsa-miR-4775, hsa-miR-4776-3p, hsa-miR-4789-5p, hsa-miR-4797-5p, hsa-miR-4799-3p, hsa-miR-5007-5p, hsa-miR-5011-3p, hsa-miR-5011-5p, hsa-miR-505-3p, hsa-miR-509-3p, hsa-miR-511-3p, hsa-miR-518c-5p,
hsa-miR-5196-5p, hsa-miR-548an, hsa-miR-548ao-5p, hsa-miR-548au-3p, hsa-miR-548ax, hsa-miR-548c-3p, hsa-miR-548p, hsa-miR-5582-3p, hsa-miR-5585-5p, hsa-miR-5588-5p, hsa-miR-5685, hsa-miR-5692a, hsa-miR-5693, hsa-miR-5696, hsa-miR-579-3p, hsa-miR-585-5p, hsa-miR-590-3p, hsa-miR-592, hsa-miR-593-3p, hsa-miR-597-5p, hsa-miR-607, hsa-miR-6076, hsa-miR-6131, hsa-miR-6132, hsa-miR-627-3p,
hsa-miR-6501-3p, hsa-miR-6509-5p, hsa-miR-6510-5p, hsa-miR-6511a-5p, hsa-miR-6516-3p, hsa-miR-664b-3p, hsa-miR-6721-5p, hsa-miR-6764-3p, hsa-miR-6768-5p, hsa-miR-6797-3p, hsa-miR-6808-5p, hsa-miR-6814-5p, hsa-miR-6817-3p, hsa-miR-6818-3p, hsa-miR-6824-3p, hsa-miR-6836-5p, hsa-miR-6844, hsa-miR-6846-3p, hsa-miR-6849-5p, hsa-miR-6858-5p, hsa-miR-6873-3p, hsa-miR-6888-3p, hsa-miR-6893-5p, hsa-miR-6895-3p, hsa-miR-708-5p,
hsa-miR-7106-3p, hsa-miR-7110-3p, hsa-miR-7150, hsa-miR-759, hsa-miR-7843-3p, hsa-miR-7849-3p, hsa-miR-8055, hsa-miR-8062, hsa-miR-8066, hsa-miR-8084, hsa-miR-8485, hsa-miR-891a-3p, hsa-miR-892b, hsa-miR-92a-3p, hsa-miR-92b-3p, hsa-miR-936, hsa-miR-940, hsa-miR-942-5p, hsa-miR-96-5p
